# regulation of motile cilium assembly

Organism: Homo sapiens
Source: Gene Ontology annotations
Aspect: biological process
Evidence codes: IDA direct assay

Any process that modulates the frequency, rate or extent of motile cilium assembly.

Genes annotated directly (1):
- RAB29 (RAB29, member RAS oncogene family): involved in, IDA PMID:26021297

Further genes annotated to more specific terms (4):
- KATNIP (katanin interacting protein)
- LRRK2 (leucine rich repeat kinase 2)
- RAB10 (RAB10, member RAS oncogene family)
- ZMYND10 (zinc finger MYND-type containing 10)

Identifier: GO:1905503
Parent terms: is a regulation of cilium assembly
Regulates: regulates motile cilium assembly
Child terms with annotated genes: negative regulation of motile cilium assembly (3); positive regulation of motile cilium assembly (1)
